GTF2B (general transcription factor IIB) (part 2 of 3)
Homo sapiens, TFLink, small- and large-scale evidence

Targets, continued:
TMEM184C TRNT1 KIF18B FHOD1 RHOB ARID1B MNDA GOLGA8A MARK2 TMEM38A TMEM9 GRB10 MYO9B EXOSC10 YBX2 MARCHF3 ARHGEF16 NR1H2 CDC42EP4 MICOS10-NBL1 TMEM106C EPB41L2 TM4SF1 ARHGAP45 RASGRP2
ZC2HC1A BORA UBQLN1 MCFD2 TRPV2 SCYGR1 ADAMTS15 NUB1 STRN3 ANXA5 CHCHD3 CUL5 RPS24 SLAMF6 ERCC6L TLR6 GDPGP1 LEPROT UXT CCDC42 KRT10 AHNAK TERF2IP MROH2B IGKV4-1
ABHD4 RNF38 TMEM234 AHCYL2 FAM131C CPSF6 TWF2 UBR2 TTC27 RMP64 MISFA TERF2 PIH1D2 ZNF507 SEC62 DPYSL3 COPS7A ZNF880 DCAF15 TWIST1 MED21 LAMTOR5 NEBL PMVK TRPT1
PTDSS2 INO80E RFLNA CMTM3 GALNTL5 NUDT3 RAB1B MEPE MBD3 NENF PKNOX1 ELP4 ZKSCAN7 ABCA5 BTF3L4 MEPCE CD59 SRGN GXYLT2 TELO2 CUL3 FOXJ3 MAPKBP1 EPC2 PITRM1
KHDRBS2 IGLL5 SRSF7 PKD2 PTPA OSBP MVB12A PCSK7 MEAF6 ZNF345 IMPDH2 OR8U3 M1AP NDUFB5 EXOC7 SRSF10 ZNF367 BICDL1 ARID3A EFCAB13 IRAK1BP1 ADGRE1 ANKLE2 ENOPH1 THBS1
PSMA1 C21orf91 WBP1 TM2D3 TBCC POLE DLX4 SLTM MAP4 LRPPRC C9orf40 ANGPT1 ARHGDIB IFI6 OR13G1 CHP1 MED18 CYP39A1 ZYX KNOP1 MRPS34 AUH PPFIA4 ACTN2 ICAM1
ARIH2 MORN1 PTGFRN NECAP2 NOSIP C5orf52 ILF3 GNE RICTOR GADD45B GPR132 MAST1 HDAC11 CCDC171 USP8 PAIP2B SHROOM1 FBXO16 TRA2B UNC50 MOGS OSCP1 PLEK ASPM ULBP1
PRXL2C COG6 DAG1 MED22 NEFH KCNH4 PPP1R7 EID2B CHST14 FAM53A SEC14L5 CEP152 PAK6 HENMT1 COL4A1 TAF7 WBP2NL COP1 RNASEH2A PABPC4 STMP1 FKBP4 GOLGA5 HEATR6 SCAF1
LAMP2 RENBP IRS2 LRRC8D DELE1 DNAAF11 MRPS22 UQCRC2 TEP1 PRKCQ MRPL19 SRP19 ANAPC4 CEP170B SNX14 TMBIM1 MOB1B CRBN PRLR CASTOR1 RGS9BP BRK1 ERLN ZKSCAN3 ANTXR2
HRH1 DAPL1 ZNF335 PRNP KATNB1 OR10A4 APBB3 ZNF423 MRFAP1 ENTR1 ATN1 NFAT5 TTC8 GSKIP PREX1 KCTD6 CENPH IGLV6-57 DEPDC7 ZNF384 PYHIN1 DAND5 PGD CCDC71 MAIP1
PAFAH1B1 CPLANE1 ZNF581 HNRNPA2B1 NLGN2 NIP7 USP35 MAP4K5 GAA TTC21B RAB13 RASL10B CHMP4A ING3 ALDH18A1 CENPV VAV1 ZNF274 ARF1 MCL1 CCNG1 NR4A2 COPB1 SELENBP1 ZPR1
SBNO2 METTL18 MELTF GPC6 POLR1A LSM12 CSAD POLR3C CDCA3 PLPBP SMG5 CCL28 HARBI1 ZNF675 EEF1AKMT2 DHPS HAUS2 RPL10 MTARC2 LDLR RCBTB1 C17orf113 MCM9 GCA RDH11
ZNF638 IER2 SCX PSKH1 NDUFAF8 TBC1D7 CGAS RABGAP1L MRPS11 NCBP3 C20orf203 RNF223 ALDH3A2 RIF1 CHN2 FN1 UBXN7 NXF1 NIPSNAP2 EIF1B BTG4 NUDT16 FOXH1 YY1 MZB1
CCNE2 HERPUD2 GZF1 GALR2 TXNRD3 TWIST2 SEPTIN10 SHFL FSTL4 COPB2 SHLD2 SCAI SPAG1 ADAMTS3 CDCA5 EDIL3 SMARCA5 GATAD2A PINK1 ZNF324 SLC38A6 HMGN2 GALNT4 PRTG HELLS
SLC22A3 HIC1 C8orf44 ALKBH2 SYF2 PABPC1L SLC25A5 RCAN3 ZNF619 CHD8 ARHGEF17 RER1 ISX HNRNPL C5orf63 ZBTB44 NIFK TTC21A NUDT16L1 SP140L TRMT112 SP5 ATP9A ATG4D AIMP1
ASNS MED28 NOS1AP STIM2 ZNF121 ADCYAP1 RANBP9 BLOC1S5-TXNDC5 RNF43 GCLC PHKB TMEM165 DZIP3 MTRES1 TDP1 TRAPPC12 INSL6 ZNF850 WASHC2C XKR6 CDCA7L FAM9C LRRC75B SF3A1 RBM28
SARS2 AP4M1 NHERF1 KDM2B FSD2 ZNF587B MEIS2 LGR4 TAF4B LYLDT1 INTS5 PRAG1 SELENOW CR2 RABGGTA SLC41A2 ZNF563 STK32B COX16 TRAV9-1 ETV1 SNX29 LAT2 TUBA1A SGMS2
TMEM185B TST SYNJ2 CAMK1D FMC1 RAB31 ZNF551 KCNK12 ZNF217 LNX2 IL5RA USP28 ERICH6 OR51B2 AREL1 TMT1A DUSP6 ENDOU VPS26C CEP55 SRR HSD11B1L CEP68 SPG21 RTCB
RSBN1L H2BC14 RTN3 CTSC LRRC14 C1QL4 EIF4G1 ZNF33B TKT ADAMTS1 MIMS2 MTAP EIF2AK4 OR52N2 BEX2 MAML3 PEAK1 C1RL DNAH8 NT5M N4BP2 PRRC2C TYMS HTR5A GPATCH4
DLL3 RAB12 DICER1 CCDC50 LCMT2 PPARD GDI1 ZNF816 OCIAD2 ABCB7 TMEM97 NSUN6 TTC23 TTPA ZDHHC13 RBFOX2 CACNA1G SCRN3 JMJD6 MED11 MAP3K3 DBNL PTH2R PSPH EDC3
GGH GPR15LG AKR1D1 ATP8B1 MAPK7 HMMR DAGLB EHD4 RPS9 UCK2 BTN2A1 TXNL4B HSPB1 DPH6 SKAP1 ITGA11 TASOR DYNLT4 AARSD1 F2RL3 CLYBL TFDP2 PALS2 EFCAB9 HEXD
ZFP30 ZNF705A EML4 ILDR2 CCDC78 ABCB1 TAS2R4 ASPHD1 CDK12 MAP3K11 ACKR4 PRPF19 H2AC7 CSTPP1 WDR45B EPB41 EPHA7 UBN1 TRIAP1 OR2D2 RNGTT SIGLEC10 CCNA2 B3GALNT2 UBE2D1
ZSCAN5A ZBTB20 CRYBG1 PPP1CB FBXW5 RNF103 CFAP45 CEP44 THAP10 CARMIL3 ZNF653 CCBE1 YPEL2 OST4 WRN GTPBP2 DNTTIP1 LPCAT3 YAP1 ABHD13 RANBP2 KCNMB4 ATRN TEPSIN ESR2
MYPOP PRCP ANKH N4BP2L1 ERG28 NCOA5 TBC1D17 NOP9 PDIA5 PKIB IL7 RNF227 MGAT2 H1-3 IDH3A ABTB2 STX2 GCN1 AMZ2 PIGM RNF185 ZNF529 CHRNA5 DDX5 ATG2A
CBY2 MRAP2 SFT2D3 ATP5F1C POLA1 PARP14 TMEM35B UBE2W ITM2A NECAP1 CTNNBL1 PML PTBP1 SLC25A30 CCDC174 TMEM120A TTC31 FBXO41 GCSAM GORAB PDCD1LG2 SLC14A2 TSPAN10 USP31 CD22
FZD2 ZNF282 PLEKHA2 RAB1A TMF1 ZNF432 GNAT3 MAP3K13 DAAM1 TATDN1 CD38 CCNI2 DCLRE1B TMEM18 MEF2B AHNAK2 AANAT WDR90 HEATR1 BORCS8 FAABTP SYNCRIP ZNF771 FBXO47 IPCEF1
ZNF480 RRP8 HSPE1 PRKRA KIF3B EZR RNF138 CFDP1 MPDU1 ZNF649 ZNF202 RPN2 SLCO5A1 AK8 ATM STAR JOSD1 AGBL3 SCAMP4 TBL1X TMEM43 ANKRD28 NPM3 RNF26 ATF4
CCDC6 FAM24B APCDD1L APC CSNK1G2 TUBG2 TAFA2 TRUB2 MCOLN2 SNX22 LYAR BCLAF1 BRCC3 NUP155 ZNF34 SH2D2A PHETA1 COPS5 SLCO4C1 LIAS GATB ZNRF2 EMC10 LY86 H2AC11
CRTC3 PARS2 ETV2 DNAJC3 SMIM14 INPPL1 ZSCAN20 ZNF598 DENND5A CCAR2 FEZ1 TNFRSF13B DRC9 HHLA1 TMEM248 NOL4L RAB2A RAPGEF2 PALB2 STARD6 SRD5A1 PIGY ZNF781 MIEF2 PDIA3
CRTAP ABHD3 SMARCC2 TMEM263 ANO10 SLC25A11 ROM1 TBC1D9 MYSM1 RCOR3 TRMT5 HDDC2 EIF4EBP3 NPIPB2 NFE2L3 EIF2B4 SEC63 PRRG2 RNF4 C4BPB PKP2 BPNT2 NFXL1 ESPL1 FZD9
DHTKD1 NCOA3 TIMCC SAP30L EPM2A CCDC102B ABCB8 FOXL1 SET SBDS TUBB2A EZH1 ESRP2 DNAJC21 TDG ADAMTS7 CCDC89 BRCA2 HAGH ARPC5L MTF2 PRKD2 HORMAD2 MRPS16 PCDH12
MED31 ZNF543 CEP85L TCEA2 ZFYVE28 SLC17A6 HAUS4 AAMDC SH3KBP1 FKSG62 SAP130 PRDM10 MAST2 USP19 GFPT1 ZNF497 CBFB AKAP8L STRADA ANAPC5 ZNF426 LTO1 DRC8 SAMD9L ADCK1
INAFM2 MARCHF8 HS2ST1 MPND KIAA1958 GPR19 GIPC1 TSLIG3A JUND OIP5 GIPC3 CPNE3 LRP1 RNF7 REXO4 GANC LSMEM1 BCL3 TNC PTGS1 UNC119 CAVIN1 SNX11 CHD2 ZFP36
TRIP12 DSCR4 COL7A1 ZNF687 CAV2 USP36 ACSL4 UBE2D4 TTYH3 ME1 ARHGEF40 SNX6 ZNF774 E4F1 BLCAP ACTR8 CSF2RB CCDC82 ZNF558 CNOT9 SELL USP5 LSR NMRK1 PSAT1
RPS12 PRMT3 ADARB2 BRD7 PEAR1 ADRM1 APPL1 DENND2B GBA2 CABLES1 C8orf58 SLC39A6 CCDC102A GDF9 EMD SNX13 OSER1 FCHSD1 DVL3 SCAF8 MRPL46 DZIP1 ATP6V1C2 BCAP31 RBM39
RPS10 DHX16 MAST4 ORC4 ZNF565 ANO5 R3HCC1L RBM6 NFE2 ZNF599 RPL38 ZNF736 FAM135B LIPH LMTK3 PEX39 CCDC66 TSC2 VPS35 KCNA2 B4GALNT4 COX7B VDAC2 KBTBD7 USP42
NUP42 ABCD1 CDCA7 SH2B1 MSH6 NUDCD2 NSG2 CDC42EP1 TRIM16 PPM1B TFAP4 KLHDC4 IFT27 DUS4L CARD10 CENPB HDHD3 ETFDH ZNF691 TCL1A USP6NL ZNF710 TMEM221 VAMP3 MKRN2
GLIPR2 IL1RN FSD1L DR1 KCTD10 LMO7DN PYGB ATG3 M6PR TMEM272 TIMM8B TAF1A RBM47 AGPAT4 ZNF582 ZNF836 HAUS1 PPIL1 HPGDS SDR42E1 WFDC1 ZNF678 PI4KB IFT25 NCK2
C21orf58 ACRBP RPL17 ZNF337 DYNLL1 SENP1 MTHFS DSTYK PRPF38A POLR3K TLR5 FBXO22 SS18L1 HSPA9 CASP2 PABPN1 ZNF264 ATG4B FGF5 RHOT2 POLR1G SND1 ZNF397 KIF15 ABHD17A
BST2 SPDYC RP1 CNRIP1 ZDHHC6 ANP32A SETD7 INSIG1 SOWAHB EEF1G RIOX2 TRIM38 ORC6 CDC25B ACTR3B PTGDR PLXNA3 LMO4 CDH2 OAF TMEM109 NUP153 CHI3L2 MIPEP C12orf42
LRRC8E DENND3 NFE2L2 ZNF408 SH2D1B PLEKHH2 TMEM63A MDM2 EDN1 USP37 EIF3K SLC18B1 RGCC OTUD6B HCLS1 ASB4 SDF4 GGCX SMUG1 CIAO2A LRRC8B HINT2 RHBDD3 ZNF799 GPATCH11
TMEM67 C19orf84 WDFY2 NIPSNAP3B TMUB1 SLC9B1 JRKL BTBD8 GTSE1 ARHGEF18 ATP7B HLCS FADS2 CKAP2 CTDSP1 RTL10 POLE2 OLFM1 ZNF184 SASH1 ADCY3 SLITRK3 FOXK1 YJU2 CAT
SNAI3 TMEM129 TENT5A RNMT CSKMT UBE2G1 MPEG1 PRPF38B CRB1 NOLC1 MTMR4 FOXO4 CFAP54 TMA7 DENND2A TMEM87B STX10 ARHGDIA AMER1 MAP3K7 SP140 ATP6V0B DYNC1LI1 ATP5F1A TRMT44
KDM1A SUCLA2 ANXA2R CLLU1 BHLHA9 SCAMP1 SEC11A FLNC HHEX FOXF1 FLVCR2 NEDD8-MDP1 TUBA1C REEP6 MOB3B ZNF224 SLC2A13 IL6ST EFHB WDR4 SEPTIN2 MYL9 RPUSD2 RNASE11 PKN2
PPIH CRISPLD2 ZNF205 NKG7 ZNF862 ZNF362 ATP6V1E1 SPINDOC NME2 SLC39A14 ACIN1 FGF13 NAA60 ARHGAP19 CFL1 GLTP WDR24 ZMYM4 ZNF682 BTBD3 HACL2 KDSR SNRPB KCTD15 SMARCD1
POLR1C AGRN MAT2B TIPE2 MRPL49 SLC25A15 CTNNAL1 ATP5MF-PTCD1 TOR3A RGS2 GPR37 RPP38 QPRT B3GALT6 POLE3 SRM C10orf143 LMBRD1 OSGEP NDUFA8 MTNAP1 SYDE1 GFER ALG1 RTP4
ARPIN-AP3S2 CPS1 H2AC18 TGIF2-RAB5IF CAAP1 PTPRG TEX2 RSPH3 TMEM53 CAPN12 SMPD2 IRGQ ZDHHC14 MUC1 ZNF503 TAF12 VAMP1 UBE2N WFS1 ZNF195 JAK2 TBC1D23 ZNF621 PIP4K2C PRSS27
LRR1 USF3 CDC42 MPC2 SESTD1 PPIL2 TOP6BL ZFAND5 ACTR1A SIT1 BTK GSK3B CNBP STC2 XPO6 PEDS1-UBE2V1 TUT4 ABHD12 CENPM SEZ6L2 NFIL3 TMEM201 PIBF1 TMX3 MPP1
PIGV MLH3 MED10 ZNF625-ZNF20 ETV6 SEPTIN6 MICAL1 CPSF2 TRAF4 NTPCR C2orf66 PER1 CDH12 BLTP2 AKIP1 H6PD ADSL GRAP2 TMEM170B UGT8 DRC4 TMEM267 ANO9 ICAM2 CSNK1A1
CNR2 TMEM38B GMIP TMEM232 MOCS2 WDR74 RAPH1 PER3 LPXN TMEM231 NKRF CARINH BBIP1 CTH RPL15 ZCCHC4 WASHC5 LATS1 ZNF669 ADORA2B MPHOSPH6 ZMYND19 ORMDL1 ENTPD5 PCBD1
UBE2G2 ASCC1 BUB1 HACD2 IFIT1 FAM120AOS MRI1 SMCO1 MEIS1 DBP LRRC8A XIAP SH2D7 SCN2A POP1 CASKIN2 PHF2 STAT5B ZBTB41 CCDC32 BMP2K CYSLTR1 AMFR COX7A2 TRAJ6
MRPL21 REX1BD RPS11 ZBTB35 RAVER2 SLC10A3 PPP1R16B FMO3 ACOT7 PTGR1 MOGAT1 TRAV4 CNOT4 FXR2 FOXO6 RIMOC1 KCNIP4 ESCO1 RFFL CMYA5 GAD1 C4orf50 WDR33 VWA5A NGDN
EBAG9 DPP8 BIVM-ERCC5 POLR3H LZIC BHLHE22 INTS1 TPRN IGLV3-9 GNPTAB PREPL RNF114 TET3 RPL24 PRKG1 ZBTB39 SON PMS1 METTL1 KDM5A CPO SPTBN5 NOP53 SH2B3 BCL11A
RGP1 ERGIC2 NPRL2 IFT54 MTRF1L GABRE ZDHHC18 FAM81B UBE2A PDGFRB RABGGTB GBX2 DCAF16 NFYB ARHGAP30 GARIN3 ZBTB25 NR2F6 SYTL1 LSM10 NUSAP1 SCCPDH IL21R CAPZB LGMN
CEP192 RSRP1 PPARA ODAD1 USE1 MAU2 PPRC1 MPRIP RNF169 RLF TRNAU1AP PELP1 LPCAT4 POU2AF2 LCK IQGAP2 PPP1R12A FAM124B RNF182 ATXN7 DENND6A STAU2 RPL14 HS3ST3B1 MED13
ARL10 ANKHD1-EIF4EBP3 MTA1 TCTN3 SEC23IP POGLUT2 REXO2 EGR3 RIC8B BCKDHA MBD3L1 C5AR1 CAPN5 MSH3 INPP5E CPM STRADB MED30 RWDD2A HNRNPC LRP2BP BTG1 MB21D2 GNG12 NDOR1
LINS1 CDK13 CDR2L FAXDC2 EAPP BLTP3B DNAH7 SLC22A23 IGLV3-1 USP47 CSPG4 ZNF566 DEPDC5 LANCL1 ZNF695 ZNF177 ELAPOR2 RPL26L1 IPPK TIGD4 ERP44 UFSP2 BTBD6 CD40 ZNF442
NRTN TSEN15 HSF2 PRAF2 BIRC6 ARHGAP18 ZNF548 ENOSF1 CHD7 WASHC3 PSME3 DIDO1 DEPDC1B ASCC3 SFSWAP XRCC4 TSEN2 ANKUB1 WDR89 LONRF3 ARRDC3 TCF3 RPS6 OR6C3 IST1
CLVS2 MLXIP MACROD2 HAPLN1 KHSRP KDM5B BLOC1S3 APOBEC3B TRDJ1 CNIH3 TBC1D20 MIS18BP1 MEIOB OR6N1 ZNF350 PRKAB1 KDELR2 AUTS2 DGKD FAM221B CLIP1 KLHL24 SYT17 TXLNB EXOC5
AIMP2 ZNF764 SKIL NEK11 ASF1B POP5 DNTTIP2 APBB1 HTT RWDD1 KCNG1 NONO LOXL2 ARAP3 ZFP36L1 POLR2I GOT2 CRKL PLPP5 MAD1L1 RARS2 JUNB MYO1B PSMC2 SLC20A2
DRAM2 DAP KYAT1 PPAN SLC43A1 RPRD1B CD1D IGKV3-20 SNX7 IQCF2 EARS2 UGGT2 PDRG1 ZWINT DHX37 CACNA2D1 LCT ZNF511 PROX2 MACIR ATP5PF H2AC25 ANKRD18A SMIM10L1 SLC66A1
PHOSPHO2 NGLY1 DDX49 ARRDC1 GNGT2 PTPRS TEN1 ARSJ FANCE CES2 ODAD4 BHLHA15 IGF2R DPYSL5 CYP2J2 MRPL18 SH2D3C ARMH4 AHI1 MBTPS2 YTHDC1 RNF168 F2RL1 ZNF248 ZNF770
IFT88 SNAP25 IFT172 ZC2HC1C GRB2 MYO19 BLM ECH1 MRPL51 ZC3H12C SLC44A3 PLK3 AGPAT5 CCDC92 SECISBP2 SLC6A9 KLHL6 GIMAP1-GIMAP5 PLCD1 TRAM2 FKBP2 ABCD4 ZNF169 SYNJ2BP COL25A1
ZBTB5 NEK10 STT3B ARHGAP31 DNAH3 RAB42 OSBPL6 QRICH1 B4GAT1 IRF2BP2 ESD PLA1A PIK3R4 EVL FGF1 ILKAP DLST TOP1 PDGFRA LRRC1 FAM117B KLRF2 PEAK3 IFNG MYADM
CBL RIPOR1 NCOA1 ILF2 CAPN10 B4GALT5 HUWE1 DCTD MANBAL CIZ1 KCNB2 CDK5R1 ANKRD54 DEFB116 SIAH2 HACD4 SLC25A44 SLC9A2 CTNNA2 POM121L2 UBE2V2 CFAP43 RAD51B C1QTNF6 PPM1F
EEF1D NUCB1 CHST13 APBA1 SKIC3 COA1 ZMAT3 FOXD3 BEGAIN ATPSCKMT NAA25 TTC13 SPIB MARS2 HCST TRAJ54 RABL6 HFE OAS3 SLC25A25 TRIM46 COX10 THAP2 SMARCA4 LRRC59
BECN1 BZW2 CLN6 PGAP2 NFKBIB H3-3A PSMD7 PRKCZ ISM1 METTL25B ASDURF KASH5 IMMP1L RPS4X RAB4A ERC1 NUDCD1 TMTC4 PLPP3 P2RX6 STOX1 AQP11 HAUS8 PIM2 ZNF90
UTP25 DIXDC1 ARGLU1 CDC27 RCOR1 MYEOV ZMYM3 ZFAND4 ZNF41 SNX16 XPA CRTC1 GBF1 H1-5 MRPS26 SAE1 TCEA1 NDRG3 UBFD1 DNMT1 RFC3 CACNB1 NSDHL TSPAN19 TRAJ35
PPA1 SRRM2 YDJC SLC26A6 FAM76B SPACA6 ANKRD45 STRN4 NUDT4B ZNF788P KLHDC9 ZNF510 ZNF585A MYOT VPS37D FBF1 DEF6 ATMIN CAB39L TRIB1 FAM218A ZNF284 ATXN1L HEXIM2 WNK1
INO80 ALG8 KMT2B ELK3 APEX1 COMMD7 KIF5C AGTRAP SLC9A1 CLEC7A H2AC14 DPY30 SLC25A29 TMX2 HOXA13 TMEM107 P3H4 RPL35 IQCC TMED4 C1orf185 RAMAC MOCOS FCHO2 PLGRKT
SPIN4 UBA3 HMOX2 PPP1R12B CDC42BPB DDX54 NOL12 SIRAL1 LMAN2L TFAM TMOD4 DPH5 CARS1 RTL8B DBNDD2 TM6SF1 TUBB2B PHF21A NUDT17 DSN1 WDR77 GSTM1 MMP7 CNKSR3 ZNF292
PLS1 AP1S2 CDC42EP2 FLOT1 ZNF106 ZNF668 FXYD7 SREBF1 ROCK1 CYB5B GLUD1 CAND1 DNAJA2 HSPBP1 DYNC2I2 KDM1B TECPR2 TCAF1 TRAV5 COMMD8 BRSK1 TLE4 CHST11 LAMA1 PLA2G4C
WBP1L CD302 THAP1 COA7 SESN2 PLSCR4 UBE2E2 PSIP1 RNF220 SERPINE1 NDUFB11 COTL1 ALKBH7 SEMA3G TPMT BORCS7-ASMT PEX26 NIPA2 FUCA1 NFKB2 ZSWIM3 PDE8A ANKRA2 MBD1 TSLIG3C
TOMM6 LDHA C15orf61 P2RY11 SEPSECS MXD4 GMFB BLOC1S5 TENT4B TNS1 KIAA1143 PIN1 SAXO6 ZNF500 WNT2B FBXO38 TBC1D12 CCDC146 DHCR7 HBG2 MRPL44 C12orf43 CLPP GPM6A ITPRIPL1
SNPH TPM4 ANKRD33 G2E3 MBD4 GPRASP3 PHAF1 P2RX1 EIF2A DMAC2L UBL7 TRAM1 SEC23A COXFA4L3 ZBTB3 OLFML2A SH3RF2 STX5 SLC2A8 EOLA2 VPS18 MCPH1 RFXAP ZNF235 SLC35G2
RARS1 TMUB2 CUL9 SPMAP2L TAL2 PRKAR2B VIM TAFAZZIN SDHA YIPF1 SMIM20 PTDSS1 PCDH7 AKT1 SCN5A CCDC120 COPRS GRHPR TAF6L PELI1 C22orf15 TRAPPC14 GATD1 TOR1A RALGPS2
JKAMP GSR FOXO1 H2BC17 SH3BGR SPACA5 CLEC16A NEURL3 MERTK DLG4 DPP9 GLYATL2 SRSF4 BCAT2 UBQLN4 FGFR2 FUT7 OR8G1 AKAP7 CLK1 ZNF761 ASPH MNT MOCS3 IGLV2-23
NFATC3 RORA RANGRF C1QL1 TNNI2 NDUFB4 FGGY FZD5 TMEM102 BRF2 CC2D1A GPR174 CCDC88B SNX3 COMMD3-BMI1 PQBP1 GJA1 HCFC1R1 SCNM1 ELOVL7 ADNP NOL9 KCTD14 KLRG1 SRRD
MORN5 SMPDL3B MAPK14 PPP1R35 ELK1 ABL2 SOD1 UNC13D TMED3 RRBP1 MTM1 ARIH2OS RPL27 ARL2-SNX15 RASSF9 POLR1E CIROP GALNT11 LCTL RPL31 FANCC ZNF430 H3C15 BCL2L13 YOD1
MAT2A LCA5L KPTN GTF3A DDX55 MRPL14 ZNF804A RAB8A PIGG LSG1 UAP1L1 TRAPPC13 MYL11 SMARCAL1 TRIO BICD1 PPP6C MYO18A CFAP184 PTH TRIR HNRNPH1 ALAD CCDC148 BTN2A2
PLCL1 MT2A PEF1 STXBP4 LPGAT1 SUPT6H BTN3A2 ARPC4 EFCAB6 QTRT2 PNPLA7 MTERF3 TSG101 MORF4L1 ARFIP2 TMEM175 ZFC3H1 SPG11 RALY TTLL10 CDA MAFB ZFP69 NRM STXBP1
RASSF1 HOMER2 RHEX IFNGR2 YPEL1 VMA22 SIKE1 TP53BP2 TANGO6 MOS ZNF570 ING2 CCDC88A HSPA1B MXRA7 ASCC2 PDCD10 ZNF221 SNAPC4 FAM117A GNB1 STAM2 CATSPERG TMC6 HMGCR
TEX38 RTL6 UBE2I GNB3 KIF20B AKIRIN1 JARID2 RPF1 ODC1 NGRN ST6GALNAC3 KHDC4 NFYA MAPK8IP2 CBLL2 P4HB HOXC5 C1orf53 PMS2 GEMIN6 GGA3 RPN1 EMP1 UBTD1 ATP5F1B
RNF187 MED7 UBE2M CABYR EXT1 AP3S2 SELENOH PARP4 POGZ SLC12A6 TTC33 TRIP11 TSPYL5 CGRRF1 OGFOD1 CENPU PRELID2 RNF44 GAPDH SLC9A7 MCM3 HSP90AB1 HYAL1 DNAAF10 LRWD1
STX1A USP39 INTS6 EXOSC2 CNBD2 POLR2D RNF113A PSMD13 PPARGC1B ENGASE RASA1 BMP1 RCL1 NOL7 MAGED1 SNX30 CREG2 BCAT1 KLHL20 AGBL5 PPM1J KLHDC2 E2F1 TAF3 ZNF703
APEH DST RESF1 IFT122 MST1R MINDY2 TMEM160 CD300A VPS11 FAM13B MAPKAPK2 TFB1M NMD3 FGD6 VGF FSAF1 NUP62 GHDC RPL28 NACA TOMM7 HOXB2 TOP3B UMODL1 RAB24
LIN28A JPH2 WRNIP1 MAP2K4 TENT5B MDH1B UNC5B HPS1 TRAJ33 UQCC1 PATE2 YWHAB TMEM243 DNAI3 SLC39A9 MEI1 ZNF197 HSPD1 SNW1 FDX1 SDSL ANKRD18B CDK11A ATP8B2 LRIF1
TTLL1 KDM4B EMC6 ZDHHC8 CTTNBP2NL ILRUN RTEL1-TNFRSF6B PTPN21 PFN2 NANOS3 PUM3 SLC33A1 FBXL20 RO60 CHRNA10 HELB TRAJ12 CDKL5 RABGEF1 RAD9B SSR2 FKBP1B MAPK8 CDT1 ADAMTSL3
EVC CWC22 PUDP STARD13 ZSCAN9 HUS1 BCAS4 TMEM141 SLU7 ITPR2 SRBD1 ATP6V1D ST6GALNAC6 EVI5L ICAM5 XXYLT1 RTCA IKBIP ENAH FANCA ENKD1 NCAPH ZBTB21 C16orf95 MCM3AP
ZCWPW1 AGBL2 SOS2 ZC3H14 ADCK2 CDCA8 TDRD7 TAF1C TRAV26-2 CFAP298 OSBPL3 RFK CRELD2 KIF22 POU5F1B LSM6 CHERP EEF1AKMT4-ECE2 LHX4 SERTAD1 BTC RGS19 ZBED4 FCGR2A PPIL3
WDR45 ARRDC2 SNRK RPS27A COPS2 RTKN2 HTRA2 ARL2BP CSNK1D ACVR1B NAA80 ZMYND12 PDLIM3 FCSK MED9 TNFRSF8 TLE6 TXNRD1 PLXNB2 PPP2R3A AP5M1 BRF1 MYO6 FAR2 ADA
ZNF547 LIMD1 HAP1 FAM86C1P ICAM3 HSDL2 COPG2 TECPR1 BCL2L2 SRSF3 ATP2A3 IRF2BPL HASPIN PARP3 FAM81A FLII SLC60A2 YBEY ANAPC7 TMEM161B ADAM19 GJC2 INO80D CDKN1A COPE
TEC MGARP ALG11 CDC42BPA PGPEP1 CHSY3 RUSC2 HOXA5 MCUB METTL21A OSGEPL1 LHPP AFAP1L1 NRDE2 CYB561A3 UXS1 PEX1 COL4A5 EPB41L5 KIAA0753 CCDC186 RXFP4 GYS1 KIF9 PNPLA6
HBS1L ISL2 SYT12 BBS12 DZIP1L OXTR RNF207 AASDH DOP1A B3GAT3 ANK2 ARL5A PRR14L STXBP5 ZHX1-C8orf76 KLF8 NCK1 KIF23 SMC1A PPFIA1 NELFCD DPH7 EIF6 NLGN1 OR52E5
MRPL32 HCK SART3 ERCC6 SELENOF GPX4 C7orf57 RPL37A LPP ARID4A NFRKB EEIG2 RBBP9 NRAS BTN3A3 NATD1 ZBTB42 RDH14 SP3 PTPN6 OAS2 MED8 HSF2BP YY1AP1 TYW5
ZNF302 TP63 PKP4 SLC16A6 BDKRB1 GABPB2 SUGT1 MAPRE3 TTC7A FCRL5 ARHGEF12 CNIH4 STARD3NL DUSP22 UVRAG KLHL28 POF1B ACAA2 TRIB3 AIDA FOXQ1 PPP3CB NCR3LG1 COL9A2 EFHD1
FOXN3 EVA1C YAE1 HDAC6 CD80 UNKL STAT1 DHRS7B TACR1 PMM1 SHPRH ARHGAP10 RYK CFAP126 IGFLR1 FABP7 PIK3R5 DOCK9 NAA15 FAM161A VDAC3 CGGBP1 CCL22 TMEM126A CT62
PLCG2 TSSK6 SLC66A2 PPP1R10 PDE6D UBA52 PDX1 RFNG FOXD1 E2F2 ARNT PPP4R3B NEDD4L NOB1 LIN9 KRTAP24-1 COA8 NEDD1 ZNF283 SMIM19 CISD1 USP21 CUL2 CASP9 ZNF250
CDCA2 SUSD1 ZBTB7B TPST1 CCNJ WEE1 MTFP1 SERINC4 ZFYVE1 HARS2 CAPS2 NPR1 FHIP1B LYRM7 ALDH16A1 PSMD8 DHX30 GNAT2 SNCA SEC22C GAS2L1 CKAP5 LONP1 R3HDM2 RABGAP1
HINT3 SNURF PA2G4 RIPK4 ALOX15B CTBS REEP2 SHISA3 CIMAP1C LIPC D2HGDH OGG1 IVNS1ABP CREB1 ZNF398 BNIP1 KIF2A TIMP1 EEF1AKMT3 TOMM5 PSPC1 CPZ ADAM10 FUBP1 GALNT3
GPCPD1 AKAP5 CEP15 CEP162 PGGHG TMEM69 TMEM65 GALM CYSLTR2 CACUL1 CAPN14 MTF1 RALGAPA2 PDCL OR5B3 GRPEL2 ZNF593 PDF GALNS DCDC2 INTS15 KCNH1 FYCO1 DOT1L RTP3
ZNF334 SAFB USP13 C22orf46P NFX1 MYL12B SAP18 RPAP2 PLXNA2 AK5 PRDX2 LUZP2 TBX2 TAOK1 DIMT1 SAMD12 C1orf174 OR51S1 WDR38 NFE2L1 MTMR14 APAF1 TGFB1 MRTFB TLCD5
SSB PANO1 TFDP1 WDR93 NFKBIA ARMC6 TMEM62 CDK14 OTUD7B STRN AKR1A1 LNP1 ACTN3 ISY1 RHBDF1 CFAP99 FASTKD3 OXSR1 SF3B6 UBALD2 RHOD CHST6 SDHAF1 PATJ DNAL4
IFI30 CLPB CCDC85B PUS1 LGR5 SNRPG SARNP ZNF24 ENPEP ATP6V1G1 MFSD1 NUDT1 IQCH WDPCP TMSB15A BEND6 SPC24 SYT11 KPNA1 SPDL1 EID2 MTMR10 NOPCHAP1 AMMECR1 RPL21
TXNL1 ZNF852 C16orf46 RPL6 HILPDA EWSR1 IL15 SAC3D1 FAM89B KYAT3 TRIM66 FBH1 RRP15 SLC19A2 KTN1 PGBD1 CENPBD1P FAM120A MITF MS4A14 ITPKA ERLEC1 ZNF501 FOXM1 BTRC
SC5D SURF1 ZNF155 KNTC1 PTGR2 PARD6A PDSS1 SPIN3 SEC61B TAGAP MRPL30 TRAPPC5 MNS1 RNF130 TRIM62 ZFP82 HSD17B6 TSPOAP1 TPRKB DYNC2LI1 TRMT2A SUPT16H SLC35A2 AVEN ADRA2A
TRIM27 FRS3 PARP16 SMIM9 C9orf85 PAX3 ITPRID2 FANCM DCAF4 PMEL TRAV9-2 SLC35E4 FSD1 ZNF845 TTC39B CCDC169 SMC1B ANGEL2 DYNC1H1 TPP2 SHISAL2A SYT7 CLPX CBLL1 SPATC1
PGRMC2 APELA MPC1 PEX7 RASD2 POLI RHCE TUBB FAM114A1 TMEM164 ADGRF3 CDC16 FBRS TRAJ52 ZBTB49 UTP23 CEBPB CTNNBIP1 MRPL1 PLPP6 PIP4K2A TBC1D14 PTBP3 SKA2 ZNF441
DET1 MYO10 CFAP20DC SEC24C SLC37A2 MAP2K2 ARFGAP1 SMCO4 FBXO27 GSTZ1 FAM161B NEU3 ZC3H7B ST13 SH3GL1 CALM1 FZD1 RIPOR2 AMBRA1 GSTO2 RIBC1 FAM174B GOLPH3L USP24 SPG7
ITGA3 LRRC46 FGB CHST7 SCN3A GON4L TMCO6 SLITRK5 YBX1 KRT18 TBK1 C4BPA PRKX CD200R1 SIGMAR1 OGFR ATL3 CBX1 ANKS1B MGAT4B TMIGD3 PSMG1 FABP6 POMP ABI1
HOMER1 KYNU RRAGA RAB40C WAPL TRAM1L1 THADA ZNF699 RBM33 DBF4 SMARCD2 ZNF607 DOK5 PCDHB10 DOCK2 ANO8 KRABD5 GIPC2 TRIM52 ANKRD49 PIK3CA PRIMPOL NAA16 ZNF860 ZFP91-CNTF
ING4 CTNNB1 CENPQ FOXN2 ZNF431 TOR2A ZCCHC14 DYNLRB1 PSMB1 DRG2 SAMD13 METTL2B DBI SLC7A6OS SF3B1 PPP1R16A SLC39A10 ATP8A1 DGCR6L CBFA2T2 TRAPPC2B RAB27B SPRY1 SMAD7 POLR2G
VAPB CLASP1 SIRT6 IRF5 TMEM134 TFCP2 EYA3 ALG10 DHX35 TAGLN2 FBXO30 ZNF486 ADAMTS10 ZSCAN26 PPP2R2A CCDC59 NSD2 PEX12 ZNF93 IGLV4-69 ACAD8 SLC8A3 DCAF8 UBA2 MTCL1
IZUMO2 PCBP1 TTC14 SMC5 TPT1 STX1B POC1A THOC2 GLT8D1 FOXP1 MYO7A ATF7 OAS1 TRAV25 RASEF MTX1 LMNB2 ACHE FAM3A FIRRM MTDH ZNF321P ZSCAN29 MRPL43 MARCOL
POLR3E COXFA4 MGP PRCC SPIC TRMT1 FOXRED1 FLVCR1 SGSM3 SLC25A35 PGP SEC24B KMO CCDC7 CFH NSMCE2 ARAP1 PNPLA8 TMX1 HGH1 CNDP2 UBE2Z NFS1 PIK3R3 ZNF473
MTTP GEMIN5 PRPSAP1 GATAD1 IL12RB2 NDUFAF4 DRC3 WASF1 DTD2 C14orf119 WNT9A HMSD MRPL50 TYSND1 CERT1 OR5AN1 SCAF4 ADSS1 GPR146 HDAC9 ZNF7 RXYLT1 SPAG8 PSRC1 CHAMP1
IDUA FADS3 RC3H2 RELT KLRK1 ZSWIM8 POLR2M RND1 PRR11 METAP1 PRKAB2 TBC1D10B ZNF646 FAM219A INA MAP2K6 KIAA0513 TMPRSS11F AK7 STK3 CNTD1 ITM2B PDCD7 ADIPOR1 OGN
TRAJ10 CCNJL ZSCAN2 C22orf39 POT1 NVL FANCL GGCT TNFSF9 PGRMC1 MYO5C ARMCX2 ANO4 ATP5MC1 CLASP2 PDK2 PPM1H TNFSF13B IP6K1 ZNF549 CPTP PHLDA2 FZD4 MAPK10 LUZP1
CDC123 RPS23 RABEPK PRRC1 UBAC2 UBA7 NDUFA10 ANKRD37 ALDH1L2 RFT1 RNASE4 ZNF789 CDV3 GOLT1B KCNK5 ARPC4-TTLL3 ZC3HC1 ABHD6 TUBA8 AGAP2 TENT2 FASTKD4 IRF3 ITGA4 SCAPER
WDR47 IGF2BP1 ANKRD2 TMEM70 ZNF407 VPS25 FAM47E ITPRIP MGST2 CYB5R1 SERPINI1 H2BC4 RBAK CFAP91 SYT1 PNKD CREBBP IBA57 NUP98 SLC25A32 PPIL4 BICRA CAPNS1 MCRIP1 VPS52
LAMA2 THSD8 EPB41L1 CDC42SE2 NCSTN SMIM17 BCL11B ABT1 SSNA1 CTNND1 TNRC18 PPM1M SLC35H1 NDST2 CEBPG CLEC4A KDM6A CHDH C5orf22 TMT1B SPIRE1 STAT3 NEMP1 ETS2 VIPR1
SIX2 SCYL1 PSD4 EDF1 ZNF518B SHROOM3 RPS20 ZNF132 CEMP1 SLC7A6 ELP1 ULK2 EMC4 PTPDC1 SUMO2 DHRS3 MAVS NAIF1 ADI1 ZSWIM2 THAP11 NDUFC2 XPC H1-4 PIGX
WBP11 KIAA1191 USP4 CDK17 GNL3L PTPN23 HIPK2 ZFP91 PFKFB3 MANBA NUP188 DPP4 TRMT61A WWP1 ZNF692 RCHY1 HERPUD1 COQ6 TNFSF8 PLA2G15 ZNF589 KCNK6 RBM45 PARP6 SMIM8
ZDHHC12 WTIP HYKK TRAPPC1 SLC26A4 CARNMT1 CRHBP DIAPH2 CHUK CDAN1 NAGA COG8 ALG2 RAB18 STN1 ARID1A RERGL GTPBP10 SDHAF4 ZNF813 POFUT2 EOGT ITGB5 CASP1 ST6GAL1
DIAPH3 RGS16 ZC3H6 UBAP1 PHF13 ANKRD13A BLNK PELI3 SPATA33 TMOD1 COMMD9 PXT1 RAB28 LARP1B ZFHX4 CTSH TICAM2 MRPL48 CCDC116 TIRAP SCD5 ELAPOR1 PAAT PIK3CG NFATC2IP
PLAC8 JPT2 STKLD1 RASA3 GDPD5 TRAV13-1 ZNF304 MED6 ELL CYB5R3 TRAF2 IER3IP1 CSNK1G1 POLH ZBTB26 NF1 MAPKAPK5 ITGA10 STX17 LYRM2 KCTD1 THOP1 OCRL NUP85 CIRBP
LSM5 NDUFS4 IBSP ZNF35 FAM168A EBF1 ARHGAP24 CCSAP LURAP1L RBMXL1 TOB1 SPTBN1 NAP1L1 RECQL5 ALMS1 TASL LHFPL1 PRDX3 RINL WNT10A PDZK1 NDUFB10 PPP1R13L DNAAF6 TFB2M
KATNAL1 LARP4 MYLIP PPP4C TSHZ2 CAPN2 LSM3 NBR1 GFI1 RBM26 GMFG RYBP POFUT4 CD209 STK17B CDKN2C PHKA1 MORF4L2 TMEM168 HELZ2 MIER1 PMF1 CHORDC1 PI4K2A CLDN11
MAP1B MAGEF1 AAAS CD28 NCAPG2 SLC51B ACBD5 ATG14 ZNF518A ADAT2 THYN1 HNRNPH2 AMIGO1 FGL2 DOCK7 ATG5 PCNT ADAM9 PRPS2 SREBF2 DCUN1D5 EPS8 CNP BCS1L ZDHHC7
NPFF OR4K14 DNM3 FAM174C IRF2BP1 CIAPIN1 DROSHA PTPN18 CHN1 PCSK9 SLC25A51 PFAS ZCCHC7 INO80B-WBP1 DOCK11 TXNRD2 LIX1L MRPL4 SAMD5 LPIN3 GABRA4 SMAP2 ARRB1 FBXO43 TIGD2
ARHGEF28 BST1 ABCG2 KIFBP PTGES3 LYPLA1 KLHL11 RACK1 TCF21 BABAM1 ZFAND6 TRAK1 SMURF2 MTHFSD GNPTG ZDHHC4 PIGF EIF3D ANTXRL CCDC15 PNMA1 IFIT2 SH3PXD2B CLASRP ANAPC13
FOXRED2 ASB16 MACROD1 RNF126 RANBP17 SOAT1 PCNX4 TMBIM4 CACHD1 LRIG3 REPIN1 CD84 ZNF322 PRPF6 PLEKHM2 YBX3 PINX1 SEC13 VWA3B RAD54B BBS4 IMPACT BARD1 AGK MESD
GET1 LEMD3 GOLGA4 CLN8 PSMD10 SPAG16 CCSER1 PABPC1 PIK3R2 MKRN2OS GPC5 CDC42SE1 DAD1 TPM2 ENO4 TINF2 TMEM205 SESN1 ATP11A KTI12 FAM78A MRPS18A MZT2A REST IGSF22
DSCR8 BLVRB LSS PRSS51 DISP2 KDM4A AP3D1 FMO4 C1orf56 RPS6KC1 ERCC1 MOB1A EFNB2 SMARCAD1 PLCB2 GIMAP2 PRRG4 UPF3B CCDC136 ZDHHC16 C5orf15 TMEM260 AK1 WHRN STK26
UNC5C ZNF460 METTL2A CTPS2 ZNF530 CXCR6 AHSA1 MCM6 MICALL2 UNK ZNF513 ZNF84 TRMT11 TRAJ21 MIB1 DCTN6 PTGS2 CEP76 TGOLN2 CHD9 NRGN PORCN GLRB SYNJ1 OPA1
EMC7 PALMD ITFG2 SLC25A37 CCND1 EEF2 ENPP6 MYNN DLC1 ZNF555 MARCHF5 APLF HMBS NDUFS5 NRBP2 PRDX5 IVL SLF1 NANOS1 HCN2 PPM1L OAT SOCS6 KCNB1 PSENEN
CLDN6 MTG2 MINPP1 ANKRD42 STXBP2 NOG ALDH1B1 HDX NRIP3 HAUS6 ATP5MJ TRERF1 OR6Q1 PIK3IP1 BLZF1 PRSS12 MAD2L1 LTK OR2A5 NDUFAF3 ZNF562 TTC9C TBCCD1 TAF4 NR2C1
PMPCA KIAA1671 PIGZ CCDC40 MFN1 SLC50A1 WDR53 SEC14L1 COPA TGFBI UCP2 AGTPBP1 PRDM1 ACADS HIVEP3 POLR3D FRS2 SIK2 TNFRSF1B TTC1 DMWD CFAP20 PCDHGA5 FLRT3 SSH2
ALS2 PNRC1 RIOK1 MDM4 CADM1 KIF13A BAG1 KIF20A COIL ZACN TRAF5 RGS6 IFI44 CEBPA COPS6 SACK1G KCTD7 UBN2 AGO3 JADE2 DSP MAK16 GLMN ORC2 ENTPD7
MTREX CDK1 SLC35D1 ACP6 RRP1B OOEP E2F3 CCDC85C GPC1 HBE1 UPF2 PITPNB TTC9 ATP6V0A1 NUMB TNPO3 TMEM161A SRRM3 SERPINB9 SH3BGRL2 DLL4 CA8 ZNF182 HSD17B14 TCEAL1
DDX11 HIGD1A CNOT7 CNOT6 RNF125 MRM2 ADGRD1 CSTF2T WDR82 ZNF787 GAS1 PREP ERGIC3 TMEM167B FIBCD1 UBXN2A UBE2B RBMX RFX3 ALG14 CPSF3 THOC7 VPS54 TRPV3 MAPK8IP1
AP1S3 RPTOR PPM1E MBIP BYSL GVQW3 AOPEP PIP5K1C SPSB2 CCDC61 MTMR11 CHMP3 ZNF44 SACK1B NUFIP1 VPS26A QKI VEPH1 PASK MLH1 ZNF329 CMC1 FLT3LG TMEM14B VANGL1
NRBF2 RBM14 TMEM223 NUDT6 HM13 PCP4L1 NOXA1 RFXANK PPP1R13B WASL DEFB133 CHAF1B STPG2 CCDC150 KRT10-AS1 C9orf72 LCN8 UNC13B DNAJC4 DDX60L CDC7 CNNM3 ATP5IF1 MMP23B VPS26B
SUPT4H1 TTLL7 MDH2 CLNK NECTIN1 CEACAM5 GSTCD CCDC28A MICU2 CPD SNX2 LMNTD1 DEFB127 PAN2 ERO1A ZDHHC21 TBC1D10C NEURL4 ATP6V1E2 SLC33A2 GLB1L USP9X KIAA0930 RPL36AL C11orf98
EEA1 SPATA24 DCAF7 GRPR RASSF2 FAIM DECR1 MTCP1 RRM2 KLHL2 WWOX MAZ SAXO1 CCDC30 REXO1 BTN3A1 CRIPTO WDR11 ALG12 TSTD3P WIPF1 ANKRD7 MAP3K2 NHLRC3 EXOSC8
ZNF233 HSPA4L BUD23 CIC EIF4EBP2 TPPP GMPR2 NLK PCBP4 GDNF SLC25A16 MC1R FASTKD1 TRAJ28 LYSMD3 GAK GNPNAT1 JAKMIP1 THEM6 NLRP3 EEIG1 HERC3 KIAA1549L PHYKPL WDFY1
COA5 EREG GSTM4 REC114 C16orf86 UBASH3B PXMP4 CNN2 AFDN UPP1 KAT8 LDLRAP1 TAF6 CLCN6 DUS1L NRG2 ARSA RUBCN TXN AAMP MELK STT3A BAG3 TSHZ1 IKZF4
RPL29 ZBTB47 PIAS3 CDHR2 FSTL3 SF1 MED25 MPI FIMP1 CORO7 UTP6 CTNS CHURC1-FNTB E2F5 IQCB1 TRIP4 S100A13 KLK2 IRF1 GSDMA PLPPR2 POGK CCDC69 IL2 NUAK2
ZNF28 COX5B SUPT5H CTRB1 TUBB3 CSRNP2 ECM1 WAC ARPC5 PLA2G4B VPS29 DLX2 FJX1 DISC1 FOLR3 IMMT PCOLCE2 ZNF19 RNASEK TRGV1 GAL3ST2 GMPPA GLG1 AVPI1 CACNA1F
TATDN3 QRSL1 LURAP1 PTMS OR7D4 CPQ TMEM131 VDAC1 ETNPPL FANCD2 RBL1 ZNF726 AKAP8 EIF2B3 ZNF366 FBXL13 ALG3 TNFRSF10D POLA2 GNG5 SOX7 ANKS1A GREB1L SAR1A NADK2
ZNF783 MTPN MCM8 MMP14 ZNF77 LPIN2 FUNDC1 GRINA BTBD9 VKORC1 BAIAP2L1 TSPAN9 BRD3OS SV2A TEFM ATIC RNF19A GTF2I TMEM259 HERC4 SBK1 HSPA14 NIPSNAP3A TNNC1 AKAP11
